spindle organization
Mus musculus, Gene Ontology annotations

A process that is carried out at the cellular level which results in the assembly, arrangement of constituent parts, or disassembly of the spindle, the array of microtubules and associated molecules that forms between opposite poles of a eukaryotic cell during DNA segregation and serves to move the duplicated chromosomes apart.

Identifier: GO:0007051
Synonyms: spindle organisation
Parent terms: is a microtubule cytoskeleton organization; is a cell cycle process
Child terms with annotated genes: meiotic spindle organization (28); mitotic spindle organization (106); astral microtubule organization (16); spindle assembly (113); spindle disassembly (3); spindle elongation (11)
Aspect: biological process
Evidence codes: IBA biological aspect of ancestor; IDA direct assay; IEA electronic annotation; IMP mutant phenotype; ISO sequence orthology; ISS sequence or structural similarity

Genes annotated directly (14):
- Knstrn (kinetochore-localized astrin/SPAG5 binding): involved in, IEA; ISS; IBA; ISO
- Uvrag (UV radiation resistance associated gene): involved in, IMP PMID:22542840
- Kiz (kizuna centrosomal protein): involved in, IEA; ISS; IBA; ISO
- Aurka (aurora kinase A): involved in, ISO
- Ntmt1 (N-terminal Xaa-Pro-Lys N-methyltransferase 1): involved in, ISS; IBA; IEA; ISO
- Sugt1 (SGT1, suppressor of G2 allele of SKP1 (S. cerevisiae)): acts upstream of or within, IMP (occurs in myoblast) PMID:32483152
- Ranbp1 (RAN binding protein 1): acts upstream of or within, IDA PMID:12840069
- Rgs14 (regulator of G-protein signaling 14): involved in, IMP PMID:15525537; IBA; IEA; ISO
- Aunip (aurora kinase A and ninein interacting protein): involved in, ISS; IBA; IEA; ISO
- Cep72 (centrosomal protein 72): involved in, ISS; IBA; IEA; ISO
- Cenpe (centromere protein E): involved in, IEA
- Trim36 (tripartite motif-containing 36): involved in, ISS; IBA; ISO
- Spag5 (sperm associated antigen 5): involved in, ISS; IEA; ISO
- Pcnt (pericentrin (kendrin)): acts upstream of or within, IDA PMID:8124707

Genes annotated directly: involved in, IEA; ISO (5):
- Aspm (abnormal spindle microtubule assembly)
- Aurkb (aurora kinase B)
- Chd3 (chromodomain helicase DNA binding protein 3)
- Ckap5 (cytoskeleton associated protein 5)
- Kif11 (kinesin family member 11)

Further genes annotated to more specific terms (164):
Haus8, Kifc1, Asb7, Lsm14a, Arhgef10, Golga2, Haus4, Sac3d1, Bccip, Limk2, Tpx2, Cep126, Incenp, Cfap100, Rangrf, Mapre1, Ska3, Cpap, Kash5, Csnk1d, Rps3, Ckap2l, Vcp, Ska1, Map10,
Rcc1, Gtf2b, Ccdc69, Chek2, Washc5, Ino80, Poldip2, Kansl1, Fbxo30, Ccnb1, Aaas, Aurkc, Abraxas2, Espl1, Kif2a, Fam110a, Zfp207, Tacc1, Kif15, Wapl, Stag1, Tbce, Wrap73, Plk3, Tubgcp5,
Cep192, Tubgcp2, Bcas2, Misp, Dlgap5, Nin, Dlg1, Haus6, Lzts2, Kif4, Fbxo5, Kifc5b, Cep63, Afg2b, Sbds, Flna, Haus1, Cenpv, Haus3, Khdc3, Ccnb2, Cep57l1, Tubgcp6, Stil, Ppp2r1a,
Rab11a, Nuf2, Stag2, Tubg2, Wdr62, Tacc2, Cep120, Haus2, Haus7, Pten, Cdca8, Tubg1, Mlh1, Tubgcp3, Uhrf1, Kif3b, Gpsm2, Atrx, Tacc3, Washc1, Plk2, Ncor1, Cdc20, Tppp, Smc3,
Birc5, Mapre3, Dctn2, Prickle1, Abraxas1, Ccdc66, Stmn1, Mei1, Myh9, Dync1h1, Map1s, Dcaf13, Snhg15, Efhc1, Haus5, Prc1, Map4, Plk1, Smc1a, Spice1, Kansl3, Racgap1, Ilk, Cep57, Dctn6,
Nek2, Ska2, Plk5, Hdac3, Ccdc61, Ints13, Mapre2, Clasp2, Kif23, Map9, Spast, Ndc80, Eml1, Septin1, Rhoa, Nudc, Pde4dip, Dicer1, Pibf1, Ppp2r1b, Katnal2, Mybl2, Mzt1, Ptpa, Tubb5,
Clasp1, Cdkl5, Tubb1, Tubgcp4, Spc25, Ezr, Cltc, Kpnb1, Ddb1, Cenph, Stard9, Poc1a, Numa1, Mos
